Relations of Homo sapiens HPS5 in curated interaction databases, through Pathway Commons

HPS5 interacts with AARSD1 (IntAct/BioGRID) [PMID 28514442, 33961781]; BAG2 (BioGRID) [PMID 33961781]; BLM (IntAct/BioGRID) [PMID 26496610]; BUB1 (IntAct/BioGRID) [PMID 26496610]; CCDC22 (IntAct/BioGRID) [PMID 26496610]; CD14 (IntAct/BioGRID) [PMID 26496610]; CDK20 (BioGRID) [PMID 33961781]; CEP43 (IntAct/BioGRID) [PMID 26496610]; CSNK2A2 (IntAct/BioGRID) [PMID 26496610]; DAZAP2 (HPRD) [PMID 16189514]; DEF8 (IntAct/BioGRID) [PMID 28514442, 33961781]; DLST (IntAct/BioGRID) [PMID 29128334]; DNAJA2 (BioGRID) [PMID 33961781]; DUSP16 (BioGRID) [PMID 33961781]; EEF1AKMT3 (BioGRID) [PMID 33961781]; ESR2 (BioGRID) [PMID 29509190]; GATD1 (IntAct/BioGRID) [PMID 28514442, 33961781]; HERC2 (BioGRID) [PMID 25476789]; HNF4A (BIND) [PMID 14988562]; HNRNPL (BioGRID) [PMID 28611215]; HPS3 (BioGRID/HPRD) [PMID 15030569, 33961781]; HPS6 (IntAct/BioGRID/HPRD) [PMID 12548288, 15030569, 28514442, 33961781]; ITGA3 (HPRD) [PMID 10094488]; KIF23 (BioGRID) [PMID 31586073]; MAGOH (IntAct/BioGRID) [PMID 26496610].
HPS5 interacts with NUP43 (BioGRID) [PMID 26912792]; PHKG2 (IntAct/BioGRID) [PMID 26496610]; PTGES3L-AARSD1 (IntAct/BioGRID) [PMID 28514442, 33961781]; SAP18 (IntAct/BioGRID) [PMID 30021884]; SGO1 (IntAct/BioGRID) [PMID 26496610]; SH2D3C (IntAct/BioGRID) [PMID 31980649]; SH3BP5 (IntAct) [PMID 31413325]; SKP1 (BioGRID) [PMID 33961781]; SMC6 (IntAct/BioGRID) [PMID 26496610]; SUGT1 (BioGRID) [PMID 33961781]; TCL1B (IntAct/BioGRID) [PMID 26186194, 28514442, 33961781]; TRIM25 (BioGRID) [PMID 29117863]; TTC4 (BioGRID) [PMID 33961781]; UBXN6 (BioGRID) [PMID 33961781].
HPS5 is in a complex with BLOC1S1 (CORUM) [PMID 16837549]; BLOC1S2 (CORUM) [PMID 16837549]; BLOC1S3 (CORUM) [PMID 16837549]; BLOC1S4 (CORUM) [PMID 16837549]; BLOC1S5 (CORUM) [PMID 16837549]; BLOC1S6 (CORUM) [PMID 16837549]; DTNBP1 (CORUM) [PMID 16837549]; HPS3 (IntAct/CORUM) [PMID 14681455, 15030569, 16837549, 23247405, 23726022, 25189619 and 1 more]; HPS6 (IntAct/CORUM) [PMID 14681455, 15030569, 16837549, 23247405, 23726022, 25189619 and 1 more]; SNAPIN (CORUM) [PMID 16837549].